# aplastic

Organism: Homo sapiens
Source: Harmonizome dataset GeneRIF Biological Term Annotations
Set type: biological term
Association: gene-biological term associations from literature-supported statements describing functions of genes
Measurement: association by literature curation

Genes (83):
STAT4, TLR9, IL12B, ITGA2B, EPHX1, CD59, IFNG, NOTCH1, IL18, IL23A, CYP1A1, HLA-DQB1, CD247, GAR1, VEGFA, GSTM1, ECI2, GATA1, PRF1, HLA-DQA1, HOXB4, CXCL12, TNF, TRB, EPO,
TCF7, IL10, WT1, NFATC2, PRKCE, POT1, CD28, THPO, FASLG, CSF3, TBX21, CYP3A4, KITLG, CSF3R, HLA-A, PIGA, RMRP, TINF2, CD3E, LGALS9, IDO1, FCER1G, CD3G, STAT3, TP53,
CD55, TERT, HLA-B, FOXP3, CD3D, NQO1, CSF2, GATA3, SBDS, PDCD1, GSTT1, CTLA4, ALDH2, TERC, ITGB3, GSTP1, MSN, HBFQTL4, IL12A, NOS2, VCAM1, CSF2RA, FGF2, HLA-DRB1, MPL,
CD4, GATA2, HFE, JAK2, MTOR, FAS, HAVCR2, RPS6
